retinoblastoma
Homo sapiens, GenCC gene-disease validity submissions

Identifier: MONDO:0008380

Genes (1):
- RB1 (RB transcriptional corepressor 1): definitive (autosomal dominant, ClinGen) PMID:2594029 PMID:12096340
